PFOCR Pathway Figure Associations 2024
Organism: Homo sapiens
Source: Harmonizome
Sets of genes/proteins extracted from pathway figures in research publications using optical character recognition, updated for 2024

## PMC10311182__F1
Key piece of the airway remodeling puzzle revealed—LIGHT signaling in the lung (Pathway Figure Optical Character Recognition, )
Genes: LTBR, RELB, TRAF2, TRAF3

## PMC10417430__F8
Synergistic effect of N3a with HSPs and mTOR inhibitors in lymphoma cells: Summary of the therapeutic scheme followed in our study, with major findings highlighted in bold (Pathway Figure Optical Character Recognition, )
Genes: MDM2, MTOR

## PMC22464__F5
Metabolic reaction network analyzed from the human erythrocyte containing 29 metabolites and the related 51 fluxes (37 internal and 14 exchange fluxes) (Pathway Figure Optical Character Recognition, )
Genes: BID, GAPDH, TK1

## PMC10594068__F3
Bone is a tissue that consists of diverse cell types (osteoblasts, osteoclasts) that interact in a complex manner (Pathway Figure Optical Character Recognition, )
Genes: MSC, PTH, PTH1R

## PMC2690992__F2
Signaling control of mesenchymal and amoeboid cell phenotypes (Pathway Figure Optical Character Recognition, )
Genes: ARHGAP22, DOCK3, NEDD9, RAC1, RHO

## PMC10610499__F5
Interplay between EVs and the TLR4 signaling pathway in the context of HCC (Pathway Figure Optical Character Recognition, )
Genes: EGFR, HMGB1, S100A10, TLR2, TLR4

## PMC1774601__F2
Death receptor mediated (extrinsic) pathway of apoptosis (Pathway Figure Optical Character Recognition, )
Genes: BID, FADD, FAS, TRADD

## PMC2966096__F7
A hypothetical model of PAR-1 and PAR-2 activation by coagulation proteases when either EPCR or an unknown FX/FXa receptor is occupied by natural ligands (Pathway Figure Optical Character Recognition, )
Genes: APC, CAV1, PC, RAC1, RHOA, TH

## PMC2780914__F3
Transmigration causes differential expression of genes in the apoptosis pathway (Pathway Figure Optical Character Recognition, )
Genes: CAD, GAS2, NAIP, ROCK1, TNF

## PMC10918910__F2
AhR activation by microbiome in the tumor microenvironment (Pathway Figure Optical Character Recognition, )
Genes: AHR, APC, CYP1A1, CYP1B1

## PMC10376197__F2
TRP Channels in Tumoral Processes Mediated by Oxidative Stress and Inflammation (Pathway Figure Optical Character Recognition, )
Genes: ATF4, TRPM2, TRPM7

## PMC10380785__F3
Lignin, the Lignification Process, and Advanced, Lignin-Based Materials (Pathway Figure Optical Character Recognition, )
Genes: CAD, COMT, STS

## PMC2330246__F1
Overview of NAD biosynthesis and salvage pathways and a link with other metabolic pathways via ADP-ribose (Pathway Figure Optical Character Recognition, )
Genes: RPE, TKT

## PMC3010690__F2
Zinc metalloprotease activity in APP processing (Pathway Figure Optical Character Recognition, )
Genes: APP, GLA, IDE

## PMC2575905__F1
Current concepts of the amino acid signaling pathway leading to protein synthesis (Pathway Figure Optical Character Recognition, )
Genes: EEF2K, EIF4E, RHEB, TSC1, TSC2

## PMC2782733__F2
EGFR signaling through the PI3K/Akt pathway (Pathway Figure Optical Character Recognition, )
Genes: EGF, EGFR, GRB2, MTOR, PTEN

## PMC10040548__F6
Sirtuin-dependent metabolic and epigenetic regulation of macrophages during tuberculosis (Pathway Figure Optical Character Recognition, )
Genes: MTR, PHGDH, PSPH

## PMC138699__F1
Simplified diagram of the canonical Wnt/Beta-catenin signaling pathway (Pathway Figure Optical Character Recognition, )
Genes: APC, CTNNB1, GSK3B

## PMC10943178__F10
The effects of EC‐EVs in sepsis‐related ALI/ARDS (Pathway Figure Optical Character Recognition, )
Genes: CD80, CD86, ITGA4, VCAM1

## PMC2593438__F7
AKT reduces the growth-inhibitory function of TGFB1 (Pathway Figure Optical Character Recognition, )
Genes: CELSR2, COMMD7, FAM120C, HEMGN, RELA, TNFAIP2

## PMC3191464__F2
Model depicting the pathway of TGFBeta-mediated Bim regulation and apoptosis (Pathway Figure Optical Character Recognition, )
Genes: FOXO3, RUNX1, SMAD3, SMAD4

## PMC2322867__F2
Rapid Signaling Mechanisms of Estrogens in the Developing Cerebellum (Pathway Figure Optical Character Recognition, )
Genes: EGFR, GRB2, HBEGF, SRC

## PMC1774725__F1
Tumour necrosis factor related apoptosis inducing ligand (TRAIL) receptor signalling (Pathway Figure Optical Character Recognition, )
Genes: FADD, TRADD, TRAF2

## PMC2078333__F1
Summary of known actions of activated ras-p21 in cells, beginning (top, left) when a growth factor binds to its cell receptor (Pathway Figure Optical Character Recognition, )
Genes: FOS, GRB2, JUN, MYC

## PMC2877959__F3
Uric acid transport and disease (Pathway Figure Optical Character Recognition, )
Genes: ABCG2, MAP4, OAT

## PMC2435243__F9
Several signaling pathways work together in the TGFB1-induced expression of CCN2/CTGF in primary human gingival fibroblasts (Pathway Figure Optical Character Recognition, )
Genes: C3, CDC42, LPA, RHO, SMAD3

## PMC11019147__F3
Osteoclasts and osteoarthritis: Novel intervention targets and therapeutic potentials during aging (Pathway Figure Optical Character Recognition, )
Genes: BCL2, BNIP3, KLF2, TET2, TRAF6, ULK1

## PMC11022503__F8
Proposed mechanism of erroneous differentiation of TSPCs under high glucose (Pathway Figure Optical Character Recognition, )
Genes: COL1A1, HMGB1, RUNX2, SCX, TNMD

## PMC2629585__F7
Local Inflammation Induces Complement Crosstalk Which Amplifies the Antimicrobial Response (Pathway Figure Optical Character Recognition, )
Genes: C1R, C1S, C2, C3, CRP

## PMC2627792__F11
Proposed pathway (Pathway Figure Optical Character Recognition, )
Genes: STAT3, TLR9

